ventral hypohyal bone
Danio rerio, ZFIN single-gene phenotypes, by affected structure or process

The ventral hypohyal ossifies first along the anteroventral tip of the ceratohyal cartilage at the insertion of the tendon from the sternohyoideus (5.7 mm).

Identifier: ZFA:0000300
Synonyms: lower hypohyal; ventrohyal
Parent terms: is a hypohyal bone
Aspect: zebrafish anatomy

Genes whose perturbation gives this phenotype (1):
- hdac4 (histone deacetylase 4): (ossification premature) hdac4<aik3/aik3> (AB) ZDB-PUB-190116-6; (ossification premature) hdac4<aik3/+> (AB) ZDB-PUB-190116-6
